semaphorin-plexin signaling pathway
Mus musculus, miEAA, miRPathDB GO Biological process mature

microRNAs (2):
mmu-miR-142a-5p, mmu-miR-186-5p
